Runx2 (runt related transcription factor 2)
Mus musculus, RegNetwork

Targets (50):
Adamts5, Akp3, Alpi, Alpl, Alppl2, Anxa6, Atf6, Bglap2, Birc5, Cbfb, Cdkn1a, Col10a1, Col2a1, Ddx5, Dlx5, Fhl2, Gli2, Gli3, Hand2, Hdac3, Hdac4, Men1, Msx2, Myod1, Pth,
Pthlh, Rb1, Rbl2, Satb2, Shh, Smad1, Smad5, Smad6, Smad7, Smurf1, Snai1, Sox9, Spdef, Taz, Tle1, Tnf, Tnfrsf11b, Twist1, Twist2, Ubc, Vegfa, Wwox, Wwtr1, Zfp521, Zfp64
